Organism: Rattus norvegicus
Source: miEAA, GO Annotations indirect mature

microRNAs (1):
- rno-miR-101a-3p

microRNA set: otic vesicle development (GO:0071599)
